Set: GOBP_PURINE_NUCLEOBASE_BIOSYNTHETIC_PROCESS
Species: Homo sapiens
Database: MSigDB 2026.2.Hs, GO biological process
Description: purine nucleobase biosynthetic process
Exact source: GO:0009113

Members (10):
- APRT (adenine phosphoribosyltransferase)
- PRPS1 (phosphoribosyl pyrophosphate synthetase 1)
- GART (phosphoribosylglycinamide formyltransferase, phosphoribosylglycinamide synthetase, phosphoribosylaminoimidazole synthetase)
- PAICS (phosphoribosylaminoimidazole carboxylase and phosphoribosylaminoimidazolesuccinocarboxamide synthase)
- QNG1 (Q-nucleotide N-glycosylase 1)
- HPRT1 (hypoxanthine phosphoribosyltransferase 1)
- PPAT (phosphoribosyl pyrophosphate amidotransferase)
- SHMT1 (serine hydroxymethyltransferase 1)
- GMPS (guanosine monophosphate synthase)
- ADA (adenosine deaminase)
